MAD1 complex
Mus musculus, Gene Ontology annotations

A protein complex involved in the assembly of the mitotic checkpoint complex that in turn inhibits the anaphase promoting complex/cyclosome (APC/C).

Identifier: GO:1990706
Synonyms: MAD1 homodimer
Parent terms: is a protein-containing complex
Aspect: cellular component
Evidence codes: IDA direct assay; IEA electronic annotation; ISO sequence orthology

Genes annotated directly (1):
- Mad1l1 (MAD1 mitotic arrest deficient 1-like 1): part of, IDA PMID:22493223; IEA; ISO
